TRIM22
Homo sapiens, Harmonizome dataset Pathway Commons Protein-Protein Interactions

tripartite motif containing 22. The protein encoded by this gene is a member of the tripartite motif (TRIM) family. The TRIM motif includes three zinc-binding domains, a RING, a B-box type 1 and a B-box type 2, and a coiled-coil region. This protein localizes to the cytoplasm and its expression is induced by interferon. The protein down-regulates transcription from the HIV-1 LTR promoter region, suggesting that function of this protein may be to mediate interferon's antiviral effects. Alternative splicing results in multiple transcript variants. [provided by RefSeq, Dec 2010] (NCBI Entrez Gene Database, 10346)

Link: http://www.ncbi.nlm.nih.gov/gene/10346
Set type: interacting protein
Association: protein-protein associations from low-throughput or high-throughput protein-protein interaction data
Measurement: association by data aggregation

Genes (9):
- CASK (calcium/calmodulin dependent serine protein kinase)
- CIC (capicua transcriptional repressor)
- CREB1 (cAMP responsive element binding protein 1)
- RERE (arginine-glutamic acid dipeptide repeats)
- TAB2 (TGF-beta activated kinase 1 (MAP3K7) binding protein 2)
- TAF7 (TATA-box binding protein associated factor 7)
- UBC (ubiquitin C)
- USP7 (ubiquitin specific peptidase 7)
- ZZZ3 (zinc finger ZZ-type containing 3)
